Organism: Homo sapiens
Source: miEAA, miRPathDB GO Biological process mature

microRNAs (7):
hsa-miR-143-3p, hsa-miR-145-5p, hsa-miR-182-5p, hsa-miR-4492, hsa-miR-4498, hsa-miR-5001-5p, hsa-miR-762

microRNA set: regulation of microvillus assembly
